Organism: Aspergillus nidulans FGSC A4
Source: Gene Ontology annotations
Aspect: biological process
Evidence codes: IEA electronic annotation

Genes annotated directly (1):
- ANIA_07250 (protein nha1): involved in, IEA

GO term: potassium ion export across plasma membrane
The directed movement of potassium ions from inside of a cell, across the plasma membrane and into the extracellular region.
Identifier: GO:0097623
Synonyms: potassium export across plasma membrane; potassium ion export from cell
Parent terms: is a potassium ion transmembrane transport; is a export across plasma membrane
